Organism: Homo sapiens
Source: Enrichr library GWAS Catalog 2025
Set type: genes mapped to variants associated with a trait
Resource: https://www.ebi.ac.uk/gwas

Genes (21):
- ABO (ABO, alpha 1-3-N-acetylgalactosaminyltransferase and alpha 1-3-galactosyltransferase)
- ADAMTS7 (ADAM metallopeptidase with thrombospondin type 1 motif 7)
- CNNM2 (cyclin and CBS domain divalent metal cation transport mediator 2)
- EDNRA (endothelin receptor type A)
- HDAC9 (histone deacetylase 9)
- LDLR (low density lipoprotein receptor)
- LPA (lipoprotein(a))
- NT5C2 (5'-nucleotidase, cytosolic II)
- PEMT (phosphatidylethanolamine N-methyltransferase)
- PHACTR1 (phosphatase and actin regulator 1)
- PLPP3 (phospholipid phosphatase 3)
- RAI1 (retinoic acid induced 1)
- RASD1 (ras related dexamethasone induced 1)
- SH2B3 (SH2B adaptor protein 3)
- SLC22A3 (solute carrier family 22 member 3)
- SMARCA4 (SWI/SNF related BAF chromatin remodeling complex subunit ATPase 4)
- SORT1 (sortilin 1)
- TCF21 (transcription factor 21)
- WDR12 (WD repeat domain 12)
- ZC3HC1 (zinc finger C3HC-type containing 1)
- ZPR1 (ZPR1 zinc finger)

Set: CORONARY ARTERY DISEASE OR LARGE ARTERY STROKE
